RBBP6
Homo sapiens, miEAA, NPInter mature

microRNAs (166):
hsa-miR-760, hsa-miR-562, hsa-miR-26b-3p, hsa-miR-411-3p, hsa-miR-152-3p, hsa-miR-3188, hsa-miR-1293, hsa-miR-520c-3p, hsa-miR-18b-3p, hsa-miR-1297, hsa-miR-656-3p, hsa-miR-410-3p, hsa-miR-16-1-3p, hsa-miR-320c, hsa-miR-1295a, hsa-miR-495-3p, hsa-miR-548t-5p, hsa-miR-373-3p, hsa-miR-568, hsa-miR-1323, hsa-miR-519d-3p, hsa-miR-127-3p, hsa-miR-569, hsa-miR-144-3p, hsa-miR-520d-3p,
hsa-miR-372-3p, hsa-miR-216b-5p, hsa-miR-3163, hsa-miR-1236-3p, hsa-miR-20b-3p, hsa-miR-498-5p, hsa-miR-2054, hsa-miR-944, hsa-miR-155-3p, hsa-miR-1244, hsa-miR-548p, hsa-miR-607, hsa-miR-130a-3p, hsa-miR-148b-3p, hsa-miR-520a-3p, hsa-miR-301b-3p, hsa-miR-342-3p, hsa-miR-135a-5p, hsa-miR-106a-3p, hsa-miR-103a-2-5p, hsa-miR-380-3p, hsa-miR-16-2-3p, hsa-miR-96-3p, hsa-miR-524-3p, hsa-miR-548o-3p,
hsa-miR-888-3p, hsa-miR-369-3p, hsa-miR-302e, hsa-miR-561-3p, hsa-miR-1251-5p, hsa-miR-320d, hsa-miR-374b-3p, hsa-miR-3156-5p, hsa-miR-486-3p, hsa-miR-23a-3p, hsa-miR-503-5p, hsa-miR-526b-3p, hsa-miR-6838-5p, hsa-miR-7-1-3p, hsa-miR-106b-3p, hsa-miR-3152-3p, hsa-miR-4295, hsa-miR-587, hsa-miR-340-3p, hsa-miR-497-3p, hsa-miR-519c-3p, hsa-miR-548c-3p, hsa-miR-15a-3p, hsa-miR-374a-3p, hsa-miR-548d-3p,
hsa-miR-323a-3p, hsa-miR-3171, hsa-miR-1296-5p, hsa-miR-633, hsa-miR-26a-2-3p, hsa-miR-3142, hsa-miR-1184, hsa-miR-143-3p, hsa-miR-17-3p, hsa-miR-3182, hsa-miR-20a-3p, hsa-miR-1291, hsa-miR-135b-3p, hsa-miR-545-3p, hsa-miR-200b-3p, hsa-miR-655-3p, hsa-miR-195-3p, hsa-miR-335-3p, hsa-miR-1283, hsa-miR-1182, hsa-miR-302d-3p, hsa-miR-624-3p, hsa-miR-424-3p, hsa-miR-590-3p, hsa-miR-193a-3p,
hsa-miR-513b-5p, hsa-miR-876-3p, hsa-miR-146a-3p, hsa-miR-3143, hsa-miR-328-3p, hsa-miR-130b-3p, hsa-miR-107, hsa-miR-616-3p, hsa-miR-7-2-3p, hsa-miR-519a-3p, hsa-miR-520e-3p, hsa-miR-522-3p, hsa-miR-148a-3p, hsa-miR-302a-3p, hsa-miR-646, hsa-miR-224-3p, hsa-miR-34a-3p, hsa-miR-301a-3p, hsa-miR-381-3p, hsa-miR-32-3p, hsa-miR-99b-3p, hsa-miR-30c-1-3p, hsa-miR-549a-3p, hsa-miR-30b-3p, hsa-miR-551b-3p,
hsa-miR-493-3p, hsa-miR-454-3p, hsa-miR-302c-3p, hsa-miR-379-3p, hsa-miR-320b, hsa-miR-621, hsa-miR-15b-3p, hsa-miR-3164, hsa-miR-548n, hsa-miR-300, hsa-miR-3065-3p, hsa-miR-1911-3p, hsa-miR-552-3p, hsa-miR-3145-3p, hsa-miR-99a-3p, hsa-miR-216a-3p, hsa-miR-9-3p, hsa-miR-302b-3p, hsa-miR-142-3p, hsa-miR-520b-3p, hsa-miR-3183, hsa-miR-513a-3p, hsa-miR-3158-3p, hsa-miR-374c-5p, hsa-miR-100-3p,
hsa-miR-586, hsa-miR-338-3p, hsa-miR-93-3p, hsa-miR-183-3p, hsa-miR-519b-3p, hsa-miR-126-3p, hsa-miR-141-3p, hsa-miR-149-3p, hsa-miR-1301-3p, hsa-miR-5590-3p, hsa-miR-125a-3p, hsa-miR-320a-3p, hsa-miR-4282, hsa-miR-3120-3p, hsa-miR-140-3p, hsa-miR-29b-2-5p
